# C bouton

Organism: Homo sapiens
Source: Enrichr library Jensen COMPARTMENTS
Set type: proteins located in a subcellular compartment
Resource: http://compartments.jensenlab.org/

Genes (12):
SLC18A3, MARCHF7, NRG1, ERBB4, ERBB3, DDIT3, SNRPA, SOD1, KCNN3, NTRK2, BDNF, PITX2
